# regulation of motile cilium assembly

Organism: Gallus gallus
Source: Gene Ontology annotations
Aspect: biological process
Evidence codes: IEA electronic annotation

Any process that modulates the frequency, rate or extent of motile cilium assembly.

Genes annotated directly (1):
- RAB7L1 (RAB7, member RAS oncogene family-like 1): involved in, IEA

Further genes annotated to more specific terms (3):
RAB10, ZMYND10, KATNIP

Identifier: GO:1905503
Parent terms: is a regulation of cilium assembly
Regulates: regulates motile cilium assembly
Child terms with annotated genes: negative regulation of motile cilium assembly (2); positive regulation of motile cilium assembly (1)
